Organism: Bos taurus
Source: Gene Ontology annotations
Aspect: biological process
Evidence codes: IEA electronic annotation

Genes annotated directly (2):
- TOP2B (DNA topoisomerase II beta): involved in, IEA
- TOP2A (DNA topoisomerase II alpha): involved in, IEA

GO term: positive regulation of single stranded viral RNA replication via double stranded DNA intermediate
Any process that activates or increases the frequency, rate or extent of retroviral genome replication.
Identifier: GO:0045870
Synonyms: positive regulation of retroviral genome replication; up regulation of retroviral genome replication; up-regulation of retroviral genome replication; upregulation of retroviral genome replication
Parent terms: is a positive regulation of viral genome replication; is a regulation of single stranded viral RNA replication via double stranded DNA intermediate; is a positive regulation of RNA biosynthetic process
Regulates: positively regulates single stranded viral RNA replication via double stranded DNA intermediate
